# glutathione transferase activity (GO:0004364)

Organism: Saccharomyces cerevisiae
Source: YeastEnrichr library GO Molecular Function 2018
Set type: genes annotated to a Gene Ontology molecular function

Genes (10):
CAM1 ECM4 GRX1 GRX2 GTO1 GTO3 GTT1 GTT2 TEF4 YGR201C
